Organism: Homo sapiens
Source: Enrichr library DSigDB
Set type: genes related to a drug: targets, kinase assay hits, perturbation signatures and literature links
Resource: http://tanlab.ucdenver.edu/DSigDB/DSigDBv1.0/

Genes (32):
ARSA, ATXN2, AURKA, AURKB, AURKC, CBX1, CDK2, CDK5, CLK3, CYP1A2, CYP2C19, CYP2D6, CYP3A4, EHMT2, GLS, GSK3B, HTT, MAP3K5, MAPK1, MAPT, MPHOSPH8, NPC1, PAK5, PAK6, PKM,
PRKN, SLK, SMN1, SMN2, STK16, TP53, YES1

Gene set: INDIRUBIN-3'-MONOXIME TTD 00008590
